Organism: Xenopus tropicalis
Source: Gene Ontology annotations
Aspect: biological process
Evidence codes: IBA biological aspect of ancestor

Genes annotated directly (1):
- plvap (plasmalemma vesicle associated protein): involved in, IBA

Further genes annotated to more specific terms (1):
cd99

GO term: positive regulation of cellular extravasation
Any process that activates or increases the frequency, rate, or extent of cellular extravasation.
Identifier: GO:0002693
Synonyms: up regulation of cellular extravasation; up-regulation of cellular extravasation; upregulation of cellular extravasation
Parent terms: is a positive regulation of leukocyte migration; is a regulation of cellular extravasation
Regulates: positively regulates cellular extravasation
Child terms with annotated genes: positive regulation of neutrophil extravasation (1)
